Set: Dimethylarginine
Organism: Homo sapiens
Source: Enrichr library PhenGenI Association 2021
Set type: genes mapped to variants associated with a trait
Resource: https://www.ncbi.nlm.nih.gov/gap/phegeni

Genes (87):
- ADAM17 (ADAM metallopeptidase domain 17)
- AGXT2 (alanine--glyoxylate aminotransferase 2)
- ARHGAP25 (Rho GTPase activating protein 25)
- ART2P (ADP-ribosyltransferase 2, pseudogene)
- ASB3 (ankyrin repeat and SOCS box containing 3)
- ATP5PBP4 (ATP synthase peripheral stalk-membrane subunit b pseudogene 4)
- BCL6 (BCL6 transcription repressor)
- BMPR1AP2 (bone morphogenetic protein receptor type 1A pseudogene 2)
- BRD7P5 (bromodomain containing 7 pseudogene 5)
- C1GALT1 (core 1 synthase, glycoprotein-N-acetylgalactosamine 3-beta-galactosyltransferase 1)
- CACNA2D1 (calcium voltage-gated channel auxiliary subunit alpha2delta 1)
- CAMK1D (calcium/calmodulin dependent protein kinase ID)
- CDH1 (cadherin 1)
- CDH13 (cadherin 13)
- CLCA1 (chloride channel accessory 1)
- CLCA4 (chloride channel accessory 4)
- CNTN4 (contactin 4)
- CNTNAP4 (contactin associated protein family member 4)
- DDAH1 (dimethylarginine dimethylaminohydrolase 1)
- ELL2P3 (elongation factor for RNA polymerase II 2 pseudogene 3)
- ENPP6 (ectonucleotide pyrophosphatase/phosphodiesterase 6)
- EPC1 (enhancer of polycomb 1)
- ERBB4 (erb-b2 receptor tyrosine kinase 4)
- FAM87A (family with sequence similarity 87 member A)
- GAPDHP41 (glyceraldehyde 3 phosphate dehydrogenase pseudogene 41)
- GLRX3 (glutaredoxin 3)
- GPC6 (glypican 6)
- GUCY2EP (guanylate cyclase 2E, pseudogene)
- HAVCR1 (hepatitis A virus cellular receptor 1)
- HAVCR2 (hepatitis A virus cellular receptor 2)
- HMGB3P23 (high mobility group box 3 pseudogene 23)
- HSPE1P5 (heat shock protein family E (Hsp10) member 1 pseudogene 5)
- IAH1 (isoamyl acetate hydrolyzing esterase 1 (putative))
- IGSF11 (immunoglobulin superfamily member 11)
- ISCA1P6 (iron-sulfur cluster assembly 1 pseudogene 6)
- IZUMO3 (IZUMO family member 3)
- KRT18P50 (keratin 18 pseudogene 50)
- LINC01122 (long independently transcribed non-coding RNA 1122)
- LINC01163 (long independently transcribed non-coding RNA 1163)
- LINC01243 (long independently transcribed non-coding RNA 1243)
- LINC01250 (long independently transcribed non-coding RNA 1250)
- LINC01258 (long independently transcribed non-coding RNA 1258)
- LPP-AS2 (LPP antisense RNA 2)
- LRP1B (LDL receptor related protein 1B)
- MANEA (mannosidase endo-alpha)
- MGMT (O-6-methylguanine-DNA methyltransferase)
- MIR378C (microRNA 378c)
- MIR4431 (microRNA 4431)
- MIR4719 (microRNA 4719)
- MRPS33P2 (mitochondrial ribosomal protein S33 pseudogene 2)
- MYOM1 (myomesin 1)
- MYT1L-AS1 (MYT1L antisense RNA 1)
- NUCKS1 (nuclear casein kinase and cyclin dependent kinase substrate 1)
- OFCC1 (orofacial cleft 1 candidate 1 (pseudogene))
- OR7E33P (olfactory receptor family 7 subfamily E member 33 pseudogene)
- PDE2A (phosphodiesterase 2A)
- PEBP4 (phosphatidylethanolamine binding protein 4)
- PTMAP8 (prothymosin alpha pseudogene 8)
- PTPN13 (protein tyrosine phosphatase non-receptor type 13)
- PYGB (glycogen phosphorylase B)
- RBBP4P4 (RBBP4 pseudogene 4)
- RNA5SP433 (RNA, 5S ribosomal pseudogene 433)
- RNF103-CHMP3 (RNF103-CHMP3 readthrough)
- RPL21P17 (ribosomal protein L21 pseudogene 17)
- RPL22P7 (ribosomal protein L22 pseudogene 7)
- SATB1-AS1 (SATB1 antisense RNA 1)
- SC5D (sterol-C5-desaturase)
- SEMA6D (semaphorin 6D)
- SLC10A7 (solute carrier family 10 member 7)
- SLC25A45 (solute carrier family 25 member 45)
- SLCO3A1 (solute carrier organic anion transporter family member 3A1)
- SNRPCP4 (small nuclear ribonucleoprotein polypeptide C pseudogene 4)
- SNX29 (sorting nexin 29)
- SOX21-AS1 (SOX21 antisense RNA 1)
- SQOR (sulfide quinone oxidoreductase)
- STOX2 (storkhead box 2)
- SYCP2L (synaptonemal complex protein 2 like)
- TCF7L2 (transcription factor 7 like 2)
- THSD4 (thrombospondin type 1 domain containing 4)
- TMEM26 (transmembrane protein 26)
- TSKU (tsukushi, small leucine rich proteoglycan)
- TUSC1 (tumor suppressor candidate 1)
- UBQLN4P2 (ubiquilin 4 pseudogene 2)
- WFDC1 (WAP four-disulfide core domain 1)
- ZCCHC24 (zinc finger CCHC-type containing 24)
- ZNF536 (zinc finger protein 536)
- ZNF596 (zinc finger protein 596)
